Organism: Homo sapiens
Source: GeneSigDB
Tissue: Colon
Study organism: Human
Platform: affy_U133A
Source paper: PMID 17327601, Table31

Genes (14):
ANGPTL2, ATP5PO, BOLL, CTC-203F4.1, DRD5, EML2, F8, GOLGA8A, LGALS8, PSG9, SERPINE2, ZNF32, ZNF582, ZRSR2

Signature: Colon_DelRio07_14genes
Table 3. The 14-Gene Signature That Predicts Response to FOLFIRI  Genes selected by pAUC.  ~Genes selected by AUC. Abbreviations
